GO term: mitochondrial RNA 3'-end processing
Species: Sus scrofa
Database: Gene Ontology annotations
Description: Any process involved in forming the mature 3' end of an RNA molecule transcribed from a mitochondrial genome; occurs in the mitochondrion.
Identifier: GO:0000965
Parent terms: is a mitochondrial RNA processing; is a RNA 3'-end processing
Child terms with annotated genes: mitochondrial mRNA 3'-end processing (2); mitochondrial tRNA 3'-end processing (4)
Aspect: biological process
Evidence codes: IBA biological aspect of ancestor; IEA electronic annotation

Genes annotated directly (3):
- MTPAP (mitochondrial poly(A) polymerase): involved in, IEA
- PNPT1 (polyribonucleotide nucleotidyltransferase 1): involved in, IBA; IEA
- SUPV3L1 (Suv3 like RNA helicase): involved in, IBA; IEA

Further genes annotated to more specific terms (6):
- ANGEL1 (angel homolog 1)
- ANGEL2 (angel homolog 2)
- ELAC2 (elaC ribonuclease Z 2)
- HSD17B10 (hydroxysteroid 17-beta dehydrogenase 10)
- TRMT10C (tRNA methyltransferase 10C, mitochondrial RNase P subunit)
- TRNT1 (tRNA nucleotidyl transferase 1)
